Organism: Xenopus laevis
Source: Alliance of Genome Resources disease annotations
Evidence codes: IEA electronic annotation

Associated genes (1):
- ofd1.L (oral-facial-digital syndrome 1 L homeolog): implicated via orthology, IEA based on OFD1 (Hsa)

Disease: retinitis pigmentosa 23
A retinitis pigmentosa that has material basis in mutation in the OFD1 gene on chromosome Xp22.
Identifier: DOID:0110412
Synonyms: RP23
Parent terms: is a X-linked recessive disease; is a retinitis pigmentosa
